# negative regulation of smooth muscle cell proliferation

Organism: Macaca mulatta
Source: Gene Ontology annotations
Aspect: biological process
Evidence codes: IBA biological aspect of ancestor; IEA electronic annotation; ISS sequence or structural similarity

Any process that stops, prevents or reduces the rate or extent of smooth muscle cell proliferation.

Genes annotated directly (3):
- PTGIR (prostaglandin I2 receptor): involved in, IBA; IEA
- APOD (apolipoprotein D): involved in, IEA; ISS
- ANG (angiogenin): involved in, ISS

Genes annotated directly: involved in, IEA (14):
- A0A5F7ZAL9
- AIF1 (allograft inflammatory factor 1)
- BMP2 (bone morphogenetic protein 2)
- BMP4 (bone morphogenetic protein 4)
- BMPR2 (bone morphogenetic protein receptor type 2)
- HMOX1 (heme oxygenase 1)
- IFNG (interferon gamma)
- IGFBP3 (insulin like growth factor binding protein 3)
- IGFBP5 (insulin like growth factor binding protein 5)
- IL12A (interleukin 12A)
- IL12B (interleukin 12B)
- PPARG (peroxisome proliferator activated receptor gamma)
- TNFAIP3 (TNF alpha induced protein 3)
- TRIB1 (tribbles pseudokinase 1)

Further genes annotated to more specific terms (13):
ADIPOQ, CDKN1A, CDKN1B, CNN1, EFEMP2, GPER1, IL10, MEF2C, MYOCD, PDCD4, PRKG1, SOD2, TGFB3

Identifier: GO:0048662
Synonyms: down regulation of smooth muscle cell proliferation; down-regulation of smooth muscle cell proliferation; downregulation of smooth muscle cell proliferation; negative regulation of SMC proliferation
Parent terms: is a negative regulation of cell population proliferation; is a regulation of smooth muscle cell proliferation
Regulates: negatively regulates smooth muscle cell proliferation
Child terms with annotated genes: negative regulation of vascular associated smooth muscle cell proliferation (13)
